Organism: Mus musculus
Source: miEAA, miRWalk GO mature

microRNAs (5):
mmu-miR-26a-5p, mmu-miR-340-5p, mmu-miR-15a-5p, mmu-miR-362-5p, mmu-miR-17-5p

microRNA set: GO0010821 regulation of mitochondrion organization
